Organism: Bradyrhizobium diazoefficiens USDA 110
Source: iModulonDB, dataset modulome
Method: independent component analysis of an RNA expression compendium
Expression variance explained: 0.44%

Member genes:
- bll4570
- bll5738
- bll5736
- blr7556

iModulon: Sulfur-2 iModulon
Regulator: Sulfur
Function: Sulfur metabolism
Category: Element homeostasis
